G-protein coupled amine receptor activity (GO:0008227)
Danio rerio, FishEnrichr library GO Molecular Function 2018

Set type: genes annotated to a Gene Ontology molecular function

Genes (162):
adra1aa, adra1ab, adra1ba, adra1bb, adra1d, adra2a, adra2b, adra2c, adra2da, adra2db, adrb1, adrb2a, adrb2b, adrb3a, adrb3b, chrm1a, chrm1b, chrm2a, chrm2b, chrm3a, chrm3b, chrm4a, chrm5a, chrm5b, drd2a,
drd2b, drd2l, drd3, drd4-rs, drd4a, drd4b, gpr101, hrh1, hrh2a, hrh2b, hrh3, htr1aa, htr1ab, htr1b, htr1d, htr1e, htr1fa, htr1fb, htr2aa, htr2ab, htr2b, htr2cl1, htr2cl2, htr4, htr5aa,
htr5ab, htr6, htr7a, htr7b, htr7c, LOC100330650, LOC100331077, LOC101885642, or137-8, or137-9, or90a1, or90b1, or90b2, or90d2, or90d3, or90e2, or90h4, or90j1, or92a1, or92a2, or92a7, or93a1, or93a7, parietopsin, si:ch211-139n6,
si:ch211-238p8, si:ch73-151m17, si:dkey-181m19, si:dkey-246e3, si:dkey-247m21, si:dkeyp-3f10, taar10, taar10a, taar10b, taar10c, taar10d, taar11, taar12a, taar12b, taar12c, taar12e, taar12f, taar12g, taar12h, taar12i, taar12j, taar12m, taar13b, taar13c, taar13d,
taar13e, taar14a, taar14b, taar14d, taar14e, taar14f, taar14g, taar14h, taar14i, taar14j, taar14l, taar15, taar16a, taar16f, taar16g, taar17a, taar18a, taar18b, taar18c, taar18d, taar18e, taar18g, taar18h, taar18j, taar19a,
taar19b, taar19c, taar19d, taar19e, taar19f, taar19g, taar19h, taar19i, taar19j, taar19k, taar19m, taar19o, taar19p, taar19q, taar19s, taar19t, taar19u, taar1b, taar20a, taar20a1, taar20b, taar20b1, taar20c, taar20c1, taar20d1,
taar20f, taar20g, taar20h, taar20i, taar20j, taar20n, taar20q, taar20r, taar20t, taar20u, taar20x, taar20z
